Hyperinsulinism due to glucokinase deficiency
Homo sapiens, Enrichr library Rare Diseases AutoRIF ARCHS4 Predictions

Set type: genes associated with a disease
Resource: https://amp.pharm.mssm.edu/geneshot/

Genes (200):
C8B, HGFAC, BPIFB2, F9, SERPINA6, GJB1, HPX, ORM2, CFHR5, SEC16B, SERPINA10, G6PC1, FGFR4, C4B_2, CFB, ACOX2, ERBB3, SERPINA3, RGN, BAAT, CYP2D6, HRG, SLC13A5, ADH4, TMEM37,
APOM, CRYAA, ABCG8, SAA4, SLC38A4, ANGPTL8, CYP8B1, SERPINA1, C6, APOC4-APOC2, ECHDC2, ALB, FGG, ORM1, EHHADH, UGT2B7, ANGPTL3, F7, AGXT, HYAL1, CPB2, ITIH1, AKR1C4, HPN, SERPINC1,
APOA5, HAO1, ACSM5, RBP4, MAOB, EPHX1, SLCO1B1, CYP2C9, TAT, MBL2, F2, EPS8L2, SERPINA7, APOH, RRBP1, NR1H4, MASP2, SLC39A14, PC, ARG1, ARHGEF10L, AMBP, AGFG2, GCKR, SERPINA11,
HSD17B6, PCK2, ASGR1, SLC38A3, CHDH, SLC26A1, ATRN, COL27A1, GLYCTK, PRODH2, ACSM2A, TMPRSS6, ACSM2B, FGB, RAB17, CP, APOA2, MTND4P20, C3, SLC22A7, SERPINF1, HPD, FMO5, FMO3, C2orf72,
ABCB4, AHSG, ITIH4, C5, UGT2B10, CYP4A22, NR0B2, RP4-608O15.3, LRP5, ABCC2, RP11-407N17.3, ITIH3, VTN, AFM, APOC3, FGL1, MAT1A, BHMT2, HNF4A, PGLYRP2, SLC7A2, C2, GPT2, FTCD, SARDH,
F12, NR1I2, F11, PAH, TMT1A, PON1, GPT, ASGR2, ABCC6, HGD, LDHD, F10, ADH6, OTC, SLC22A1, F5, PLG, GC, CFHR2, ABCG5, PIPOX, PROC, POR, CFHR3, RNF128,
SERPINA5, APOF, GLTPD2, HPR, SLC25A47, AGT, FGA, C4BPA, MST1P2, MAN1A1, ANG, C4A, DPYS, APOB, CFI, TF, SEMA4G, SERPINA4, C8A, CYP2C8, RP11-903H12.5, C9, HP, UGT1A4, SERPINF2,
HLF, A2M, GNMT, ENTPD5, ALDH4A1, DUSP9, SERPIND1, ITIH2, PCK1, F13B, INHBC, KNG1, A1CF, MLXIPL, C3P1, CYP4F2, RP5-966M1.6, C4B, CYP2E1, UROC1, PCSK6, CYP4A11, MST1, APOC2, ADH1A
